Organism: Homo sapiens
Source: DGIdb

Targets (5):
- KAT2A (lysine acetyltransferase 2A): DTC
- GLS (glutaminase): DTC
- POLK (DNA polymerase kappa): DTC
- USP1 (ubiquitin specific peptidase 1): DTC
- ALB (albumin): TTD

Compound: EVANS BLUE
